Organism: Sus scrofa
Source: Gene Ontology annotations
Aspect: molecular function
Evidence codes: IDA direct assay; IEA electronic annotation; IMP mutant phenotype

Genes annotated directly (2):
- ATP4A (ATPase H+/K+ transporting subunit alpha): enables, IDA PMID:31436534; IEA
- ATP1A1 (ATPase Na+/K+ transporting subunit alpha 1): enables, IDA (occurs in kidney outer medulla cell; occurs in renal medulla) PMID:18075585; IMP PMID:18581035; IEA

Genes annotated directly: enables, IEA (11):
- ATP12A (ATPase H+/K+ transporting non-gastric alpha2 subunit)
- DRG1 (developmentally regulated GTP binding protein 1)
- ACAT1 (acetyl-CoA acetyltransferase 1)
- ATP1A2 (ATPase Na+/K+ transporting subunit alpha 2)
- ATP1A3 (ATPase Na+/K+ transporting subunit alpha 3)
- ADPRH (ADP-ribosylarginine hydrolase)
- PKM (pyruvate kinase M1/2)
- PKLR (pyruvate kinase L/R)
- KCNA4
- PDXK (pyridoxal kinase)
- ATP1A4 (ATPase Na+/K+ transporting subunit alpha 4)

Complexes and other annotated entities (2):
- Hydrogen:potassium-exchanging ATPase complex: enables, IDA PMID:23091039
- Sodium:potassium-exchanging ATPase complex, FXYD2 variant: enables, IDA PMID:18075585

GO term: potassium ion binding
Binding to a potassium ion (K+).
Identifier: GO:0030955
Synonyms: K ion binding
Parent terms: is a alkali metal ion binding
